Organism: Mus musculus
Source: miEAA, miRTarBase mature

microRNAs (8):
- mmu-miR-342-3p
- mmu-miR-3470b
- mmu-miR-129-2-3p
- mmu-miR-3064-3p
- mmu-miR-3082-5p
- mmu-miR-129-1-3p
- mmu-miR-377-3p
- mmu-miR-3071-5p

microRNA set: Sfn
